Organism: Caenorhabditis elegans
Source: WormEnrichr library GO Biological Process GeneRIF Predicted zscore
Set type: genes predicted for the term from their co-expression with genes already linked to it

Genes (132):
aap-1 agt-2 akap-17A B0041.8 baz-2 brc-1 bre-5 C05C8.5 C05D9.7 C06A5.3 C16H3.3 C34C12.2 C52B9.8 ccep-97 cdc-14 cec-1 ceh-38 ceh-86 chd-1 citk-1 cogc-8 ctr-9 cyk-4 D2030.8 dcap-2
dmsr-10 dpy-26 dpy-27 dsh-1 egl-26 ekl-4 emb-5 epc-1 F12A10.8 F12F6.1 F13C5.2 F21C10.6 F39G3.3 F43H9.3 F52D10.2 F52G3.1 F53B3.5 F54D5.5 F54E7.9 F59E12.1 F59E12.9 fan-1 fbxc-51 flcn-1 gei-6
gid-1 hcp-6 hda-6 hmr-1 inx-2 inx-3 jhdm-1 K08F9.4 let-19 let-418 let-526 let-607 lhpp-1 lin-26 lin-40 lsd-1 lst-1 lsy-12 M01G12.5 mab-20 mbk-2 mdt-18 mes-4 mig-14 mix-1
mrg-1 mut-15 mys-1 nfyc-1 noca-1 nop-1 nova-1 nra-3 nuaf-6 pbrm-1 pcaf-1 pign-1 pir-2 polk-1 ppcd-1 pqn-21 prp-40 R05D3.8 rad-54.L2 rbr-2 rde-10 rgs-5 rnp-1 rsa-2 sas-5
slc-25A32 sld-5 smut-1 snu-66 sorf-1 spat-3 srab-23 srw-113 sws-1 swsn-3 swsn-4 swsn-7 swsn-9 T02E9.5 T10B11.8 T22B7.4 T22C8.3 T23F11.4 T28F4.1 tag-65 tcl-2 top-1 ubc-6 use-1 uvs-1
W04A8.1 wapl-1 xnp-1 Y34D9A.3 Y49A10A.2 ztf-18 ztf-3

Gene set: histone acetylation (GO:0016573)
